Organism: Mus musculus
Source: Enrichr library MGI Mammalian Phenotype 2017
Set type: genes associated with a phenotype

Genes (16):
Lpin1, Prdx3, Ncor2, Ecscr, Sat1, Pck1, Bscl2, Sorbs1, Irx3, Dbi, G0s2, Arhgef11, Eif4ebp1, Akr1b10, Aqp7, Nr2c2

Gene set: MP:0005670 abnormal white adipose tissue physiology
